PMC3573729-nl3042917 Si 005.xlsx-OWY Overlap With ANOVA-ORKIN MYC MYC
Homo sapiens, Enrichr library Rummagene transcription factors

Study: PMC3573729
Set type: gene sets mined from supplementary tables of open-access papers
Resource: https://rummagene.com/

Genes (11):
- ADPGK (ADP dependent glucokinase)
- ALAD (aminolevulinate dehydratase)
- FUBP1 (far upstream element binding protein 1)
- MTHFD1 (methylenetetrahydrofolate dehydrogenase, cyclohydrolase and formyltetrahydrofolate synthetase 1)
- RBKS (ribokinase)
- RPS19 (ribosomal protein S19)
- RRS1 (regulator of ribosome synthesis 1)
- SLC6A9 (solute carrier family 6 member 9)
- SS18 (SS18 subunit of BAF chromatin remodeling complex)
- ZMYND12 (zinc finger MYND-type containing 12)
- ZNHIT2 (zinc finger HIT-type containing 2)
